# leukocyte differentiation

Organism: Macaca mulatta
Source: Gene Ontology annotations
Aspect: biological process
Evidence codes: IBA biological aspect of ancestor; IEA electronic annotation

The process in which a relatively unspecialized hemopoietic precursor cell acquires the specialized features of a leukocyte. A leukocyte is an achromatic cell of the myeloid or lymphoid lineages capable of ameboid movement, found in blood or other tissue.

Genes annotated directly (1):
- TOX (thymocyte selection associated high mobility group box): involved in, IBA

Genes annotated directly: involved in, IEA (5):
- TET2 (tet methylcytosine dioxygenase 2)
- ZFPM1 (zinc finger protein, FOG family member 1)
- ITGA9 (integrin subunit alpha 9)
- ITGA4 (integrin subunit alpha 4)
- RRAS (RAS related)

Further genes annotated to more specific terms (212):
FNIP1, SH3PXD2A, MFNG, ANXA1, CD79A, IL33, FADD, SMC4, DCAF1, MYH9, CLPB, A0A1D5QFT2, STAT4, POU2AF1, LOC106996466, IL33R, ENTPD7, LMBR1L, YY1, KAT7, LCK, TMEM98, TAOK3, JAGN1, FLT3LG,
IRF8, IGSF23, TFRC, EPHA2, MTOR, JAG2, FOXP3, RIPK3, CD8A, SBNO2, NR3C1, AXL, PIR, ATP11C, A0A5F7Z9Q7, KDM1A, ASCL2, P2RX5, GLO1, ATP6AP1, SOX13, CCR7, MR1, VEGFA, GATA1,
BATF, VPS54, ATF2, AIRE, MS4A1, BMP4, SIRT1, TPD52, CD79B, TAL1, LEF1, KLRC1, FOXP1, CD4, RXRA, BMP2, ZBTB7A, IFI16, CSF3, ITGB1, CD81, GLI3, IL10, NRROS, ST3GAL1,
CD28, LEP, UCP2, RHOH, CCN4, EFNA2, ADGRG3, IRF2BP2, TF, ICOSLG, FLT3, TNFSF8, MEN1, IRF4, F2RL1, BAP1, GAS6, IL2RG, RELB, LEPR, TNFSF11, ATM, SMC2, LYN, DOCK10,
LOC719262, CEBPG, DLL4, IL12B, PDE1B, ADAM17, FOXN1, LBR, NHEJ1, IFNG, SEMA4A, SLC39A7, PDP2, CD3G, MYB, ZFP36L1, NXPE3, TNFRSF11A, SPI1, RSAD2, PTPRC, TNFSF13B, APP, THEMIS, IL6,
IKZF3, ZAP70, SNX10, FARP2, PTK2B, SRP54, RHOA, BATF2, TCTA, IL21, ANXA2, LFNG, A0A1D5QT62, ICOS, STAT5A, UBD, GAB2, SOX4, KMT2A, RAG2, OSTM1, PTCRA, CAMK4, DHRS2, GPR183,
TBK1, QKI, TYROBP, ITK, TREM2, RABL3, ZBTB7B, GATA2, ARID3C, GPS2, SOCS1, LY6D, TBX21, IL31RA, PHF14, DLL1, ZBTB46, CD3E, TGFB1, TRAF6, EOMES, DNAJB9, CSF1, CEBPE, NPM1,
SHH, KIT, PLCG2, PIK3R1, CR2, CHD7, IL4, NFIL3, ZFP36L2, IKZF1, GATA3, SLC4A2, CSF1R, RAG1, BATF3, USP44, RORA, PRR7, CSF2, RUNX1, TOP2B, IL15, SLAMF6, CD3D, CDH17,
THOC5, LRRC8A, NOTCH2, TRAF3IP2, SPN, IL40, DCSTAMP, EZH2, IREB2, BTNL8, PBX1, ADAM10

Identifier: GO:0002521
Synonyms: immune cell differentiation; leucocyte differentiation
Parent terms: is a cell differentiation; part of hemopoiesis
Child terms with annotated genes: myeloid leukocyte differentiation (87); mononuclear cell differentiation (170)
